Gene set: hsa-miR-624
Species: Homo sapiens
Database: Harmonizome dataset TargetScan Predicted Conserved microRNA Targets
Description: microRNA 624. microRNAs (miRNAs) are short (20-24 nt) non-coding RNAs that are involved in post-transcriptional regulation of gene expression in multicellular organisms by affecting both the stability and translation of mRNAs. miRNAs are transcribed by RNA polymerase II as part of capped and polyadenylated primary transcripts (pri-miRNAs) that can be either protein-coding or non-coding. The primary transcript is cleaved by the Drosha ribonuclease III enzyme to produce an approximately 70-nt stem-loop precursor miRNA (pre-miRNA), which is further cleaved by the cytoplasmic Dicer ribonuclease to generate the mature miRNA and antisense miRNA star (miRNA*) products. The mature miRNA is incorporated into a RNA-induced silencing complex (RISC), which recognizes target mRNAs through imperfect base pairing with the miRNA and most commonly results in translational inhibition or destabilization of the target mRNA. The RefSeq represents the predicted microRNA stem-loop. [provided by RefSeq, Sep 2009] (NCBI Entrez Gene Database, 693209)
Link: http://www.targetscan.org/cgi-bin/targetscan/vert_70/targetscan.cgi?mirg=hsa-miR-624
Set type: microRNA
Association: target gene-microRNA associations predicted using conserved miRNA seed sequences
Measurement: association by computational motif search

Genes (284):
EPC2 PLEKHA7 CHAMP1 GSK3B KANSL1 USP32 JAG2 SLC38A1 LRP6 IL15RA MCC PTMA PGP VCF1 PUM2 MEGF11 USP6 USP2 PDS5A HIC1 GABRB2 FNBP1 UQCC1 ADPRH RSRC2
CCNK VASH2 NBEA CPLX2 CACNA1E MFAP4 ARAP2 ACTG1 CADM2 JADE1 SORBS1 HYCC2 SPRR3 MAPRE1 RASL11B KLF4 ZBTB38 NKTR KMT5C KMT5B UBE2G1 SPEN ENC1 PPP6R3 EN1
TCAF1 ADNP RIC3 JMJD1C TPH2 PMEPA1 FLRT2 PITPNA IKZF2 MIEF1 ODAPH ANKRD28 ASXL2 UBE2D3 CTCF FBXO45 APAF1 FST PBX3 CSRNP1 STXBP1 DUSP10 ATP2B1 CADPS2 RAB6A
MBNL1 MED13L SUMO2 ZFAND3 PFN2 NEGR1 NFATC3 OTUD7B SMIM13 WTAP GNB4 PUM1 HOMEZ PDE7B ORAI3 FRYL KLHDC10 PTPRF CTNNB1 CAPRIN1 DDX3X FMR1 BTG1 SHC3 DLGAP4
CACNA1A TIAL1 GNAQ SYT11 CDK14 SPON1 UBA1 ING5 ARMCX3 ZNF655 ABR SMIM21 TBL1X ARRB1 TRAFD1 CXADR C3orf70 ABHD8 LSM12 EDC3 NKRF IQSEC2 SRSF12 PIK3C2B CREM
PRR12 SIM2 TCF7L2 ARID2 KCMF1 CDS1 NRIP1 NFAT5 SH2D4B CELF1 ARHGAP26 CACNA2D2 PHACTR4 PURG HNRNPH2 CLEC16A ANGPTL2 DZIP3 ST8SIA2 SMAD2 GTF2E1 CYTH1 TGOLN2 TTBK2 SON
PAPOLA DOP1B LTN1 TMEM170B CORO2A S100PBP ANKS1B RNF13 GRIN1 FXR2 CCDC30 KDM4A BSN TMEM255A DHX40 CHIC1 CAMK2B SLC7A11 ANKRD50 ARL5B AKIRIN2 GDA AP2B1 KCNQ3 SLC12A5
CCNYL1 RASGRF1 PPM1A FBXO25 SIPA1L2 PITPNM3 VGLL3 GPC1 RBSN DCUN1D3 CELF4 B4GALT5 BHLHE41 AAK1 BHLHE22 ZBTB6 SEMA6D SH3RF1 XPO7 SALL1 OLFML2B PPM1D WDR7 SATB1 PHF2
CCNG2 CLUH DOCK4 MR1 CEP85L FLRT3 KPNA4 EPHB4 VANGL2 CREBRF RAPGEFL1 TMEM181 BCL2L13 NRP2 WNT5A GGA2 TEP1 LMX1B VPS4B PPP3CA PCDH19 ACVR2B OLIG3 GFRA2 MARK4
SEC63 RBMS1 ZHX2 FAM219A DENND11 GPR85 GAREM1 TARDBP INSIG1 TRAF3 SNTB2 BRWD3 CRKL ZDHHC3 DIP2C RCOR1 GSE1 USP27X MYT1L KCNS1 PPP2R2C MYO1C STK24 SOBP TMEM167B
SYNPO2 TCF7 AGAP2 MAP3K3 ZDHHC2 ANKRD12 SMARCD1 ZEB2 VCP TCF4 TLN2 PHIP CEP44 CLIP3 THRAP3 PLCXD3 SAMD8 FGF14 SMOC1 SNX27 NMT1 GRIP2 LSAMP SPOCK2 BCLAF1
NFIB SLC22A3 CLMN GNE SLC25A53 SELENOI TENM4 PPARGC1B SERPINE1
